Organism: Candida dubliniensis CD36
Source: Gene Ontology annotations
Aspect: molecular function
Evidence codes: IEA electronic annotation

Genes annotated directly: enables, IEA (5):
- SLN1 (Sln1p)
- CHK1 (Chk1p)
- PDK2 (protein kinase)
- CDS1 (phosphatidate cytidylyltransferase)
- NIK1 (Nik1p)

Further genes annotated to more specific terms (172):
SNF1 VPS34 PAN3 RPO21 CD36_08050 CD36_18430 RPA135 CD36_45240 UAP1 RPA12 PKC1 CD36_05940 CBK1 ADK1 GUT1 STT4 CD36_05090 CD36_15730 APA2 CEK2 LCB4 CD36_31490 YCK2 CD36_10390 KIN2
CD36_81490 CD36_80720 HOM6 KNS1 CD36_11350 GAL1 RPC10 IPK2 CSK1 CKA1 GLK1 VPS15 CD36_21470 BCK1 CD36_72380 RIO2 SSN3 RAD53 PRO1 CD36_42520 CD36_42900 HST7 YPD1 GIN4 CD36_20920
CD36_40920 CD36_54590 CD36_07120 CD36_02170 POS5 CD36_04530 CD36_54730 PRR2 CD36_73780 RPC19 CDC7 CD36_44870 IPL1 CD36_83820 CD36_12000 TPK2 MSS4 TEL1 CD36_41080 GLK4 ADO1 CD36_05760 PKH3 CD36_52940 CD36_70080
CD36_29560 CD36_01460 FAB1 CD36_85280 PAPalpha CD36_85410 CD36_72030 CKA2 SCH9 CD36_52220 CD36_10270 CLA4 CST20 MPS1 PRK1 KIN3 HXK1 HRK1 RPC40 URK1 RPC11 GPI7 YAK1 CD36_21800 CD36_70270
CMK2 HRR25 RPA190 XKS1 CD36_45570 URA6 CD36_82230 CAK1 TERT CD36_71090 CD36_05100 TPK1 KCS1 FUN31 HOG1 CD36_61840 RPB4 CD36_00110 MKK2 CHO1 CD36_19010 TOR1 PBS2 BUD16 RPO26
CD36_27170 AKL1 RBK1 CD36_04900 RCK2 CD36_04970 MKC1 AFL1 CD36_25480 MEC1 CD36_62350 SSK2 SHA3 CD36_62380 ALG7 CRK1 CD36_46530 IRE1 RPB11 CD36_05330 KSP1 PIKalpha HXK2 PHO85 CD36_03260
CD36_06280 CD36_20480 CMK1 GCN2 SWE1 ATG1 NPR1 CDC28 CDC15 CD36_71980 CD36_33350 CD36_12310 DBF2 CD36_18990 CEK1 CD36_44170 CD36_22400 STE11 CD36_05650 RIM11 RPB8 CD36_30900

GO term: transferase activity, transferring phosphorus-containing groups
Catalysis of the transfer of a phosphorus-containing group from one compound (donor) to another (acceptor).
Identifier: GO:0016772
Parent terms: is a transferase activity
Child terms with annotated genes: kinase activity (133); phosphotransferase activity, alcohol group as acceptor (114); phosphotransferase activity, carboxyl group as acceptor (1); phosphotransferase activity, nitrogenous group as acceptor (3); phosphotransferase activity, phosphate group as acceptor (2); diphosphotransferase activity (1); nucleotidyltransferase activity (31); phosphotransferase activity, for other substituted phosphate groups (7)
